Peeling skin syndrome type B ORPHA:263553
Homo sapiens, Enrichr library Orphanet Augmented 2021

Set type: genes associated with a disease
Resource: http://www.orphadata.org/

Genes (101):
AADACL2 ABCA12 ADGRF4 ALDH3B2 ALOXE3 BPIFC CALML3 CALML5 CARD18 CDSN CLCA2 COL17A1 CRCT1 CST6 DSG1 FAM25A FAM25BP FAM25C FAM25G FGFBP1 FOXN1 FRG2HP GJB3 GJB4 GJB5
GPR87 GRHL3 IL36RN IL37 IL38 IVL KLK5 KLK7 KLK8 KLK9 KPLCE KPRP KRT14 KRT15 KRT16 KRT16P6 KRT17 KRT6A KRT6B KRT6C KRT77 KRT78 KRT80 KRT9 KRTDAP
LCE1A LCE1B LCE1C LCE1D LCE1E LCE1F LCE2A LCE2B LCE2C LCE2D LCE3D LCE3E LCE5A LCE6A LGALS7 LGALS7B LIPK LORICRIN LY6D LY6G6C NEU2 PGLYRP3 PKP1 PKP3 PNLIPRP3
PSAPL1 PSORS1C1 PSORS1C2 RAET1L RNASE7 RPTN S100A14 S100A7 SBSN SCEL SDR9C7 SERPINA12 SERPINB12 SERPINB5 SFN SLURP1 SPRR1A SPRR1B SPRR2B SPRR2D SPRR2E SPRR2G SPRR4 SULT2B1 TRIM29
WFDC5
